regulation of signal transduction (GO:0009966)
Caenorhabditis elegans, WormEnrichr library GO Biological Process AutoRIF Predicted zscore

Set type: genes predicted for the term from their co-expression with genes already linked to it

Genes (200):
aat-5, abts-3, acy-1, aex-3, arcp-1, arrd-17, atln-2, B0198.3, bam-2, bug-1, C03H5.6, C26D10.6, C29H12.6, cab-1, cal-4, camt-1, ccb-1, cdka-1, ceh-18, cest-19, cfi-1, cha-1, ckr-2, clh-2, clip-1,
cmk-1, cpna-5, daf-5, dgk-1, dgk-3, dgk-5, DH11.5, dlk-1, dmsr-1, dmsr-8, dop-2, dop-5, dyc-1, dyn-1, egl-10, egl-19, egl-2, egl-21, egl-8, exc-7, exp-2, F10E7.9, F20D6.8, F21D12.3, F28E10.1,
F32B5.7, F54E4.3, F54G2.1, flp-9, fmil-1, frm-3, frm-8, gar-2, gbb-1, gbb-2, gfrl-1, glb-24, glb-25, glc-3, gpa-7, gpb-1, gpcp-1, H01G02.3, H10E21.5, H11E01.3, hda-4, hif-1, hlh-30, ida-1, ilcr-1,
inx-1, jip-1, jnk-1, jph-1, K05F1.6, K09F5.6, kcc-2, kcnl-1, kin-1, kin-2, kin-29, klp-4, kvs-3, lec-3, lev-10, lgc-39, lim-9, lin-14, lin-59, lite-1, M03C11.1, madd-4, marc-5, mec-1, mef-2,
mfsd-6, mgl-2, mig-39, mpz-1, nca-2, ncx-4, ndrr-2, nep-11, nep-21, nep-26, nfki-1, nhr-1, nlg-1, nlp-13, nlp-14, nlp-8, npr-2, nrsn-1, nrx-1, nssp-70, olrn-1, pde-1, pde-3, pde-4, pdf-1,
pdfr-1, pef-1, pghm-1, pitp-1, plc-1, prhg-1, ptl-1, ptp-1, ptp-3, qui-1, rab-3, rbf-1, rgs-6, rhgf-1, rig-3, rpy-1, sad-1, saeg-1, sbt-1, seb-3, sem-4, shk-1, shl-1, sipa-1, slo-1,
slo-2, sma-9, snt-4, sol-1, srsy-2, sue-1, syd-1, T12A7.2, T13H5.1, T28D6.4, T28D6.5, tag-180, tax-6, tmc-1, tom-1, tpa-1, trk-1, trp-2, twk-17, tyra-3, unc-1, unc-10, unc-103, unc-104, unc-13,
unc-14, unc-18, unc-2, unc-36, unc-41, unc-43, unc-49, unc-53, unc-58, unc-64, unc-7, unc-73, unc-77, unc-79, unc-80, unc-9, VM106R.1, W05H12.1, xbx-5, Y54G2A.26, Y64G10A.7, Y9C2UA.1, ZC581.9, zfh-2, ZK265.7
